Gene list: SLA2
Organism: Saccharomyces cerevisiae
Source: YeastEnrichr library PPI Hubs BioGRID 2018
Set type: interaction partners of the named gene

Genes (66):
ACT1, AKL1, APP1, ARC15, ARC18, ARC19, ARC35, ARC40, ARK1, CCR4, CCT3, CHC1, CHM7, CKA2, CLA4, CLC1, CRM1, CSE4, DHH1, DIM1, EDE1, END3, ENT1, FAS1, FIN1,
GTS1, HDA2, HHT1, HHT2, HSP104, HUA2, HUG1, ISW1, LAS17, LSB3, MDM1, MMS22, MPD2, PAN1, PEA2, PKC1, PRK1, PRP45, PUF3, RPB3, RPG1, RSP5, RVS167, SBP1, SCD5,
SLA1, SLA2, SLM5, SNX41, SPT10, SPT21, SSB2, SUP35, SWC3, TOR1, TOR2, UBC, UBP2, VAM6, VRP1, YSC84
